Set: HUP-T3
Species: Homo sapiens
Database: Harmonizome dataset COSMIC Cell Line Gene CNV Profiles
Set type: cell line
Association: gene-cell line associations by copy number variation of gene across cell lines
Measurement: copy number variation by microarray

High copy number (196):
FAM222A, UNG, HVCN1, SART3, CMKLR1, DAO, TCHP, TCTN1, SVOP, GLTP, CCDC63, ISCU, ALKBH2, C12orf76, ANKRD13A, USP30-AS1, FAM222A-AS1, SSH1, TRPV4, MIR4497, MVK, ACACB, MMAB, PPP1CC, FOXN4,
USP30, FICD, MYO1H, GIT2, CPSF4L, LINC00507, UBE3B, MTNAP1, TCTN2, VCF1, ARPC3, FAM216A, TMEM132B, MYL2, COG1, VPS29, CUX2, ATP2A2, LINC00939, ANAPC7, KCTD10, AACS, IFT81, WSCD2, RAD9B,
GPN3, SSTR2, PPTC7, MIR3908, RILPL1, SNRNP35, TMEM119, KMT5A, SELPLG, GTF2H3, RILPL2, LINC02393, BRI3BP, DDX55, EIF2B1, SBNO1, CORO1C, SLC39A11, TMED2, MAP3K3, ICAM2, FTSJ3, CD79B, PSMC5, MIR3064,
MILR1, SMARCD2, SCN4A, CSH2, KCNH6, TCAM1P, POLG2, TEX2, ACE, SNORD104, MIR5047, TACO1, GH1, DDX42, CCDC47, DCAF7, CSHL1, MIR4315-1, DDX5, PECAM1, CEP95, CYB561, ARHGAP27P1, SMURF2, PLEKHM1P1,
MRC2, DLG5-AS1, EFCAB3, TLK2, METTL2A, DLG5, TBC1D3P2, POLR3A, MARCHF10, RPS24, TANC2, MED13, MIR30B, MIR30D, KHDRBS3, ST3GAL1, ZFAT-AS1, LOC286094, ZFAT, TNFRSF11B, MAL2, COLEC10, TAF2, ENPP2, DSCC1,
CCN3, SAMD12-AS1, EXT1, ZHX2, DERL1, SACK1A, SACK1A-AS1, GSDMC, SAMD12, MIR4663, DEPTOR, C8orf76, RNF139, KLHL38, ZHX1, HAS2, TYW2, SNTB1, ATAD2, NTAQ1, MTBP, FBXO32, HAS2-AS1, NDUFB9, ANXA13,
TMEM65, TATDN1, MTSS1, FAM91A1, COL14A1, MRPL13, FER1L6-AS1, ZNF572, WASHC5, SQLE, FER1L6, NSMCE2, TRIB1, CCDC26, LINC00861, LRATD2, GPAT4, GOLGA7, GINS4, ANK1, ERN1, GH2, CSH1, LRRC37A3, NKX6-3,
KAT6A, SFRP1, MIR548W, ZMAT4, PCAT1, MIR1206, MIR1208, MIR1205, MIR1207, LINC02912, CCAT1, NDRG1, POU5F1B, CCN4, SLA, DNAAF11, PHF20L1, TMEM71, TG, MIR1204, PVT1

Low copy number (32):
SYNE1, SLC15A4, TMEM132C, GLT1D1, MIR491, SNORA30, GSTT1, GSTTP2, LOC391322, FOCAD, HACD4, IFNB1, IFNW1, IFNA21, IFNA4, IFNA16, IFNA17, IFNA10, IFNA7, IFNA14, IFNA22P, PSG4, IFNA5, KLHL9, LOC284344,
ELAVL2, IFNA6, IFNA13, IFNA2, IFNA8, IFNA1, IFNE
